Stomach_Mahadevan07_20genes_OverExpressed24HrTreatment
Homo sapiens, GeneSigDB

Table 3a. Overexpressed genes in GIST-S and GIST-R cells after 24 h of treatment with MP470 at 1  m: genes GIST-Sensitive+MP470 Abbreviations: GIST  gastrointestinal stromal tumors.

Tissue: Stomach
Study organism: Human
Platform: affy_U133A
Source paper: PMID 17325667, Table3a1

Genes (17):
ATF3 CCN1 CRYAB CTTN DDIT3 DUSP1 DUSP5 GADD45B GDF15 GEM HSPA6 KLHL24 MAFF MYC NFIL3 PPP1R15A SOD2
